InterPro Predicted Protein Domain Annotations
Organism: Homo sapiens
Source: Harmonizome
Protein domains predicted for gene products based on sequence similarity to known domain signatures

## Choloylglycine hydrolase/NAAA C-terminal
Genes: ASAH1, NAAA

## Eukaryotic elongation factor 2 kinase
Genes: LOC101930123

## Proline-rich protein
Genes: PRB1, PRB4, PRH1, PRR4

## Limbin
Genes: EVC2

## Muscular LMNA-interacting protein
Genes: MLIP

## Microtubule-associated protein RP/EB
Genes: MAPRE1, MAPRE2, MAPRE3

## Iodothyronine deiodinase, active site
Genes: DIO1, DIO2, DIO3

## Concentrative nucleoside transporter
Genes: SLC28A1, SLC28A2, SLC28A3

## Polycystin cation channel
Genes: PKD1

## RelA-associated inhibitor
Genes: PPP1R13L

## Melanoma-associated antigen 8
Genes: MAGEA8

## Electron transfer flavoprotein, alpha subunit, C-terminal
Genes: ETFA

## Antigen peptide transporter 1
Genes: TAP1

## Potassium channel, voltage dependent, Kv4.3
Genes: KCND3

## Exocyst complex, component 1/SEC3
Genes: EXOC1

## Cdc42 effector protein 2
Genes: CDC42EP2

## Limb expression 1
Genes: LIX1, LIX1L

## Actin filament-associated protein 1
Genes: AFAP1

## Acylphosphatase, conserved site
Genes: ACYP1, ACYP2

## Glycerol-3-phosphate dehydrogenase, NAD-dependent, N-terminal
Genes: GPD1, GPD1L

## Glycoside hydrolase, family 79
Genes: HPSE, HPSE2

## Ubiquinone biosynthesis monooxygenase, COQ6-type
Genes: COQ6

## Glycine cleavage system P protein, homodimeric
Genes: GLDC

## Bcl-2-modifying factor
Genes: BMF

## K/Cl co-transporter 2
Genes: SLC12A5

## Nucleoporin Nup188
Genes: NUP188

## Transforming growth factor beta 3
Genes: TGFB3

## Cytochrome c/c1 haem-lyase
Genes: HCCS

## Uncharacterised conserved protein UCP038021, RWD
Genes: RWDD2A, RWDD2B

## Replication factor A protein 1
Genes: RPA1

